microRNA set: alpha-1,3-mannosyltransferase activity (GO:0000033)
Species: Homo sapiens
Database: miEAA, GO Annotations indirect mature

microRNAs (25):
hsa-let-7b-5p, hsa-miR-1-3p, hsa-miR-100-5p, hsa-miR-103a-3p, hsa-miR-124-3p, hsa-miR-16-5p, hsa-miR-1972, hsa-miR-19a-3p, hsa-miR-19b-3p, hsa-miR-222-3p, hsa-miR-26b-5p, hsa-miR-3180-5p, hsa-miR-3689d, hsa-miR-488-3p, hsa-miR-5008-5p, hsa-miR-520a-5p, hsa-miR-525-5p, hsa-miR-5681a, hsa-miR-665, hsa-miR-6730-5p, hsa-miR-6851-5p, hsa-miR-7-5p, hsa-miR-7854-3p, hsa-miR-874-5p, hsa-miR-98-5p
